CCDC42 (Homo sapiens): relations recorded in curated interaction databases

CCDC42 interacts with CIT (BioGRID) [PMID 31586073]; KRT18 (IntAct/BioGRID) [PMID 30021884]; MID2 (IntAct/BioGRID) [PMID 25416956, 31515488, 32296183]; MYH9 (IntAct/BioGRID) [PMID 30021884]; TFIP11 (IntAct/BioGRID) [PMID 25416956, 27107012, 31515488]; TSC22D4 (IntAct/BioGRID/HPRD) [PMID 16189514]; TTI1 (BioGRID) [PMID 33961781]; USHBP1 (IntAct/BioGRID) [PMID 32296183]; WSB2 (BioGRID) [PMID 37689310]; ZBTB1 (BioGRID) [PMID 24657165].